GO term: positive regulation of CD8-positive, alpha-beta cytotoxic T cell extravasation
Species: Macaca mulatta
Database: Gene Ontology annotations
Description: Any process that activates or increases the frequency, rate or extent of CD8-positive, alpha-beta cytotoxic T cell extravasation.
Identifier: GO:2000454
Parent terms: is a positive regulation of CD8-positive, alpha-beta T cell extravasation; is a regulation of CD8-positive, alpha-beta cytotoxic T cell extravasation
Regulates: positively regulates CD8-positive, alpha-beta cytotoxic T cell extravasation
Aspect: biological process
Evidence codes: IEA electronic annotation; ISS sequence or structural similarity

Genes annotated directly (1):
- FADD (Fas associated via death domain): involved in, IEA; ISS
